# PRKRA

Organism: Homo sapiens
Source: miEAA, NPInter mature

microRNAs (5):
- hsa-miR-1271-3p
- hsa-miR-146a-3p
- hsa-miR-146b-5p
- hsa-miR-182-3p
- hsa-miR-96-5p
